Organism: Escherichia coli K-12
Source: Gene Ontology annotations
Aspect: biological process
Evidence codes: IDA direct assay

Genes annotated directly (1):
- hcp (protein S-nitrosylase): acts upstream of or within, IDA PMID:29358078

GO term: peptidyl-cysteine S-trans-nitrosylation
Transfer of a nitric oxide (NO) group from one cysteine residue to another.
Identifier: GO:0035606
Synonyms: cysteine to cysteine nitrosylation; cysteine-to-cysteine transnitrosylation; S-transnitrosylation
Parent terms: is a peptidyl-cysteine S-nitrosylation
